specification of animal organ identity (GO:0010092)
Drosophila melanogaster, FlyEnrichr library GO Biological Process GeneRIF Predicted zscore

Set type: genes predicted for the term from their co-expression with genes already linked to it

Genes (42):
- grn (grain)
- fra (frazzled)
- pon (partner of numb)
- Trl (Trithorax-like)
- Inx2 (Innexin 2)
- Psi (P-element somatic inhibitor)
- ci (cubitus interruptus)
- emc (extra macrochaetae)
- Acn (Acinus)
- pzg (putzig)
- nkd (naked cuticle)
- DCP2 (Decapping protein 2)
- hh (hedgehog)
- ptc (patched)
- CtBP (C-terminal Binding Protein)
- fs(1)h (female sterile (1) homeotic)
- jing (jing)
- tara (taranis)
- noc (no ocelli)
- pod1 (pod1 coronin)
- TBPH (TAR DNA-binding protein-43 homolog)
- Src42A (Src oncogene at 42A)
- ihog (interference hedgehog)
- Inx3 (Innexin 3)
- AGO1 (Argonaute-1)
- Tollo (tollo)
- ec (echinus)
- N (Notch)
- shg (shotgun)
- S (Star)
- ogre (optic ganglion reduced)
- fz2 (frizzled 2)
- Delta (delta)
- trn (tartan)
- Lam (Lamin)
- drl (derailed)
- grh (grainy head)
- Wnt5 (Wnt oncogene analog 5)
- fj (four-jointed)
- ed (echinoid)
- gro (groucho)
- robo2 (roundabout 2)
